Transcription factor: WRKY75 (AT5G13080)
Organism: Arabidopsis thaliana
Source: AGRIS AtRegNet (part 5 of 5)

DAP-seq targets, PMID 27203113, continued:
RA-5, AT4G08640, LCR19, AT3G29180, ARK2, MYB50, SPPA, AT4G05310, scpl23, FIP1[V], AT3G60910, GLR2.1, AT3G43520, AT3G05950, LBD14, AAT1, EMB1789, AT3G42110, AT3G53440, WRKY47, AT3G51270, AT1G69430, ATX2, AT4G00610, GATA5,
AT1G61550, AT5G43420, RTFL22, PERK10, FDM5, AT5G20950, AT2G24945, AT1G36060, AT2G17760, CYP87A2, AT1G72880, DPA4, PERK11, AT2G38010, PEX11A, AT3G19900, AT4G06682, RDUF2, KCO5, AT5G61090, AT5G37490, AT1G16930, A/N-InvC, AT5G55180, DI21,
AT5G17000, PSBP-1, AT5G61345, AT1G69910, AT2G03972, AT2G32795, AT5G11027, FBH1, AT2G37420, DEL1, SUA, AT1G05790, AT3G33530, MYB99, ALB1, AT3G29636, FAD6, FIP2, NRPC1, AT1G15405, AT1G26420, BOB1, AT5G60270, LBD41, AT1G61900,
AT3G12545, RABE1b, AT1G05510, MLO15, ATSYTF, MMD1, MAP70-3, AT1G33610, RBP45A, AT1G18485, AT4G37250, AT4G12450, NAD-ME2, AT2G38090, AT3G15357, AT1G29715, DELTA-OAT, NIG, AT3G02590, AT1G69340, PME2, HSF3, UKL2, AT5G54750, PLP6,
AT1G30690, AT5G23212, AT1G78480, RLP14, ABIL2, UBQ8, AT2G48000, HSL1, PSRP3/1, AT1G66790, AT1G16950, AT3G52480, AT1G12160, BST1, LCR54, AT5G25260, AT1G02550, AT5G45470, AT3G58340, AT3G53630, AT5G17150, AT1G64830, PSY1, AT3G46360, IGMT3,
AT3G59020, ISA1, AT3G46350, TPR9, AT4G10865, AT5G54820, AT5G49640, AT5G37570, AT4G21420, AT4G08136, AT1G62305, LAP1, AT4G03250, AT2G42140, AT1G02391, AT5G39670, AT3G09190, AT1G30860, MYC3, AT5G62865, AT5G16300, AT3G08960, AT1G57830, AT5G62460, AT2G20805,
VAP27-1, AT4G39420, HA4, AT5G35113, CUL4, AT4G21213, AT2G33707, AT4G11750, RPA1A, AT5G64710, NFU1, AT3G45935, AT5G10650, REP, SPDS3, PKL, PHT1;4, MSS3, AT2G15025, ABCA1, AT3G50370, AT5G59700, EMB2296, AT4G03020, AT3G52580,
AT1G29179, AT1G29320, DGK2, AT5G55132, CRK39, scpl18, AT4G30350, CDKB1;2, AT1G26100, AT1G72060, UMAMIT45, AT2G19910, AT5G58920, CSLD4, AT5G64552, NET1C, CYP94C1, AT1G76140, SCPL51, AT5G40290, AT2G23270, AT3G19850, AT3G29330, TLP5, CYP51G2,
RPS6, AT3G01327, AT1G23710, GRF1, ARI8, AT5G45030, SUMM2, GLIP5, AT3G06890, ST4C, AT3G08870, AT1G17600, AT1G45760, eIFiso4G1, AT3G33205, AT3G23880, AT2G21230, VTE1, PAO2, AT4G22050, AT2G25800, AT3G42791, AT5G27470, AT4G37550, ALA2,
AT1G15530, FAR4, ALA3, AACT1, AT5G14700, LACS3, HDG8, SDR4, LAZ1, PID, NUDT12, INT4, ZAT, DES-1-LIKE, AT3G23200, SCPL13, AT2G39980, AT2G35570, AT5G16950, NET2B, AT4G17940, AT3G14840, AT5G64600, SGT1B, ACA.l,
AT1G60760, AT1G54926, RD28, AT1G21200, PEX5, AT4G20000, AT2G26780, APT4, ABCG27, AT3G43770, AT1G10990, AT5G47420, AT3G61980, AT5G23410, AT1G67800, AT1G72190, PLDGAMMA1, AT3G57160, SAC9, AT5G48680, AT5G07960, PAPP2C, AT5G62420, AT5G25280, BXL3,
WOX4, AT1G59850, AT2G11240, AT4G22730, AT3G22410, AT4G30150, CYP97B3, AT1G08110, AT1G43980, AT4G13400, BIO1, ATCHX13, CLPB4, AT2G39400, AT3G33163, AT5G42405, AT1G07650, AT3G29152, EC1.5, HBP5, AT1G52420, PRORP1, AT3G18210, AT4G13230, AT5G50000,
ECA3, AT3G24929, AT3G03240, AT1G47813, AT5G65980, AT5G27140, AT3G52630, AT5G52480, AT4G04120, AT1G72210, EDA10, AT4G12820, UGT71B5, AT1G16170, EXO70B1, AT5G38370, AT1G10490, AT1G07750, AT3G05050, CPK14, MEE18, AT3G25099, AT2G31990, EXL5, AT3G50990,
GLR1.1, AT5G03435, AT3G15760, AT2G34315, AT5G64190, AT1G05400, AT4G14990, AT3G44510, AT5G50150, LCR31, MAF5, FBR12, AT2G05790, AT3G30540, AT3G13340, AT3G47160, AT5G63340, AT2G33360, AT5G56710, AT3G10015, RWA1, AT2G25975, AT1G05925, GSTU15, GPX6,
AT4G38410, AT3G15910, AT3G07200, AT1G76070, SDE3, AT3G51940, AT4G11990, RR20, PGI1, CHX9, AT2G07500, AT1G51520, AT3G27490, AT3G26850, AT5G60966, AT5G23510, AT1G78250, LAC14, AT4G16490, SAC52, DRG1, AT2G44360, AT1G10180, AT2G33710, AT5G11000,
XBAT31, LHT1, AT1G56490, CRK13, AT1G76370, MYB66, AT2G14870, AT1G67690, AT4G33290, ArRABA1h, TBL8, HA2, AT1G42480, AT4G17140, AT1G66360, BTI3, GC4, AT1G63430, AT1G65010, AT5G37840, FTRA1, AT4G02655, FUT12, FER3, AT4G19380,
MYB94, CGLD27, AT3G44610, AT2G17600, AT4G16240, VLN3, Cand8, AGL6, EMB3129, UBQ12, AT2G41610, AT3G21450, AT3G55605, PUB26, AT5G33260, TRFL10, AT5G43066, AT5G29015, IQD22, AT4G30910, AT3G04490, AT1G72720, ALMT12, AT5G59080, AT4G11560,
AT1G19030, AT2G16580, AT1G63080, NAI1, Fes1A, NPR3, AT1G11440, AT2G30650, PTAC2, AT1G52650, AT5G52055, NRAMP5, AT1G69980, ABCB27, AT3G29431, RGD3, AT3G59300, PHYLLO, AT3G05545, MPI7, AT3G08820, AT2G23171, AT2G16990, AT2G36320, GAMMA CA1,
AT5G51420, AT1G28850, SAUR9, EXL7, CARB, SAG20, AT5G40960, AT5G59770, RBP47A, LBD19, LCBK1, AT1G60730, NAC015, AT5G57100, ABCE3, RPS10B, AT1G23220, COR413IM1, AT1G46192, EMB2744, AT1G31220, AT2G47010, GSTF7, CYCD2;1, AT3G27325,
AT1G35181, OZS1, ERS1, RAPTOR1, AT3G22275, ABCA2, AT5G04670, RLP34, MTM2, MSI2, BPS3, SDHAF2, IPT5, AT4G10500, AT1G77580, AT5G61890, AT4G16146, AT1G36660, AT2G19180, JRG21, AT5G15610, DME, AT1G51270, XTH17, AT5G28527,
OEP16-1, AT3G63360, AT5G18150, UREG, ATPMEPCRB, MDAR6, AT2G47740, RS2Z32, HMG2, PRPL35, EME1B, ACX1, AT5G36160, AT4G28085, CYP735A2, AT5G41890, SMC6A, ELIP2, ATXR2, emb2739, AT5G44580, AT3G30705, AT1G61100, AT3G62050, AT3G45530,
TERT, AT3G01850, AT5G45460, AT4G28770, AT4G19110, AT3G43146, PDIL5-4, AT3G02468, AUX1, KRP2, AT4G29870, AT4G21950, AT4G11000, DLAH, NSL1, ZF2, PUP11, AT4G04960, AT3G09890, AT5G58100, AT4G35720, AT1G73480, AT1G09980, AT3G16510, AT5G03620,
AT2G16760, AT2G41000, AT1G11160, AT3G30187, AT2G40350, AT2G42170, SPD1, AT1G24440, SQE3, AT2G14690, AT2G31290, AT3G03510, DWA1, CYP71B14, AT4G06534, PAM1, FD1, AT2G26450, AT1G06540, AT1G59770, HMA2, NET1B, OBP4, AT2G01810, CIPK15,
AT1G28307, AT4G02325, AT2G17723, AT4G11810, AT5G27970, AT1G12320, AT2G33140, AT3G07190, AT5G59540, AT3G57640, AT1G25570, RAN1, AT3G51690, AT3G03500, RLP22, AT1G67310, AT2G31080, ARL1, CYP89A2, AT1G61980, AT1G50750, BSL1, AT3G46930, AT5G44040, QRT2,
EDA31, AT1G77095, AT3G22053, BGAL1, GDAP1, AT5G37540, AT2G28870, ATK5, AT5G28623, OPT9, AT1G01225, BRU6, AT5G12340, AT2G33205, TRM9, AT5G03705, ZPR1, RHS12, AT1G12423, KOR2, AT5G39535, HCF208, IIL1, AT5G35965, ARO2,
AT2G07480, AT2G35880, AT1G04778, APA1, CDS2, MEKK3, AT4G30780, AT4G08039, AT4G00300, AT4G31660, AT2G35030, SWEET9, SIP3, AT4G22754, AT3G58530, PUB13, AT4G32960, AT1G10330, AT1G23830, PP2C52, HAT2, MIR164b, AT5G42420, AT5G56850, AT1G15790,
DGL, AT2G41930, AT1G75810, AT1G52155, AT3G45070, AT5G09880, LBD1, AT5G65370, AT2G07740, CER10, UCC3, AT1G12190, AT5G42000, FBA6, AT5G28698, AT5G02370, AT5G12040, AT5G10290, AT3G20370, AT3G60110, AT1G50340, AT1G03590, AT3G53775, AT2G19796, sks15,
AT3G16590, ACHT5, AT1G77270, ANL2, SRO4, CYP71A22, HXK1, CYP78A7, AT5G47070, AT3G06320, AT3G56880, AT2G18200, LGT9, BON3, AT1G71700, DBE1, LOB, AT5G13370, AT4G16960, AT4G27640, DOF2, AT1G43835, AT1G49390, AT5G45472, AT5G41170,
WAK2, PDIL5-3, DWF4, AT4G26255, AT3G51440, AT1G12938, AT4G31210, RK1, HSF A4A, DIM1B, GSTU28, AT1G64050, AT3G54790, AT5G32450, AT3G29710, CLC2, AT4G26542, AT1G77200, AT5G56880, AT5G14140, NAC052, TBL6, ABI1, AT5G04120, AT1G11920,
DUF4, GT18, AT3G53360, AT5G37530, PREP1, AT5G11225, AT5G24970, PEX11D, BGAL12, FBP7, TPS04, AT4G34290, bHLH115, AT1G56480, TRM18, AT4G32630, AT4G21445, SAE1A, DiT1, AT2G25310, CYP38, AT3G03990, AT4G32378, FAS2, ARR9,
AT5G40275, PIF3, GH9B17, AT5G29037, AT2G43850, HAOX1, AT1G30740, AT3G07730, AT4G23510, AT2G44820, AT1G03730, AT5G14940, AT3G16555, AT5G57700, NAD-ME1, AT3G48960, AT3G48640, AT3G07280, PCR2, AT3G18510, PLC1, ACR10, CLPS5, AT4G32870, ASHH3,
MIR168a, AT3G48830, AT5G10540, APEM9, OCT3, AT1G77765, AGO1, AT3G50120, RSY3, AT5G39861, AT4G20920, AT5G07810, AT1G77770, AT1G24485, AT3G25200, ARI9, SULTR3;2, AT4G01380, AT2G32350, GATL4, AT4G12990, AT4G33720, SDG4, VRN5, AT4G11800,
AT5G55800, CKA1, SHV2, AT2G23690, AT3G03920, RHA3B, AT5G37474, TGA9, AT1G49000, AT5G47400, AT4G34330, GA2OX2, AT5G37270, AT3G53390, DEX1, ABCG34, UAP56a, AT3G48460, AT3G42690, AT4G32620, AT5G44600, AT1G75490, AT3G29771, AT1G60830, MYB27,
AT1G32160, SWI3B, AT3G45638, ETFALPHA, AT1G16360, AT5G50130, AT1G04200, GGR, AT4G11930, AT5G35756, CSD1, AT1G12244, AT3G13610, AT5G54760, PRR1, PDIL1-6, TAT3, LACS8, AT4G18940, AT3G45180, VMA10, HB32, MRLK, ACBP1, AT3G61389,
AT4G24750, AT1G53345, AT4G22980, AT1G11500, AT4G37700, YLS9, LCV2, AT5G62950, LAZ5, ACS7, AT5G51490, AT4G03340, AT5G35753, AT5G62820, WRKY22, PLL5, AT2G19880, AT5G38220, AT3G60286, BON2, AT5G57340, AT1G59660, AT3G51450, AT2G34820, AT5G38197,
AT5G35930, scpl14, GYRA, AT4G38550, HB1, RER1, AT2G42480, AT4G14370, AT3G12870, AT4G38260, AT3G57950, AT3G23840, AT1G50920, AT5G59330, PARG2, AT3G26440, AT3G43420, AT3G10350, NHL2, AT2G11880, UBC26, AT2G33910, AT3G07180, AT2G25735, AT5G44575,
RR21, AT5G52450, AT3G58090, RGTA2, AT2G29160, AT3G53080, CYP76G1, AT5G12220, AT2G40745, UBA 2, WRKY42, AT5G57747, AT4G31320, HB5, AT1G75770, AT2G24735, AT4G17150, MAP3KA, AT4G00560, AT5G44450, AT5G46550, AGL98, RTFL18, AT5G37476, AT2G38970,
AT3G05570, DUF7, AT1G22610, ABH1, AT5G28580, AT1G23120, DPB, AT1G79070, JAZ5, ORP3C, AT2G41870, UBP15, PUB54, AT3G07550, AT3G04700, TOM22-I, GORK, SYP73, AT5G28465, WIP4, AT1G63560, AT3G57120, CYSA, AT3G15548, AT3G15960,
GATL10, NEK5, ERF1, AT5G23170, AT4G32390, AT1G11490, DCL3, LOX2, XT2, PSD1, PUT2, CSLD3, AT5G17110, AT4G09110, CYP78A8, AT3G56410, AT4G13440, AT1G76780, LCR44, AT5G16010, AT3G06620, AT1G29010, HVT1, JAG, At17.1,
AT3G03560, AT3G09010, PBRP, AT5G13940, AT5G50915, AT1G28620, AT1G36800, AT3G05260, AT3G17090, AT3G44970, AT4G30170, AT1G75200, AT1G33780, AHP2, AT1G11230, FRU, AT5G30490, AT3G62080, UGT73C6, AT2G15750, AT3G10950, PRAF1, RR10, AT1G68845, AT1G30660,
CPSF160, AT3G46190, AT3G55690, AT5G34800, FD3, AT3G17400, TK1b, AT5G38020, AT5G67220, AT4G18460, AT5G66675, NCED9, AT3G06680, AT1G31310, PLL1, AT3G13930, emb1067, AT2G06400, PDF1.5, AT4G33040, ATSDI1, AT1G12411, NIMIN1, AT2G27900, AT3G08780,
AT3G10585, CNGC14, CSLC04, MSRB9, AT1G63140, IRX12, IAA18, AT5G44375, AT1G09880, IAA30, SEC14, RAD23A, AT4G01040, AT5G53090, AT2G43390, FTSZ2-2, AT4G09300, PPa5, TRM19, AT5G35205, SNRK2.4, AT5G09461, AT1G33840, AT1G70810, SZF1,
AT3G23040, MYB49, MYB3R-5, CUC3, GAMT2, AT4G31830, HO4, AT1G51300, AT2G44600, PHT1;3, GPAT7, AO1, RD19, AT5G59470, KTI1, ACO2, AT5G19170, AT2G41170, AT1G66650, AT1G23201, AT5G15400, AT4G12280, AT1G54820, PSAT1, FMO1,
AT5G56260, AT5G10970, AT5G08010, PUP8, AT1G16620, AT1G37030, AT1G24160, RHF2A, ECT7, IQD19, AT3G45160, AT2G40910, AT1G05290, AT1G10160, AT2G30730, AT3G58310, CRK29, EIF3G2, AT4G00165, AT2G06822, IP5PII, AT4G12650, ROPGEF2, AT5G16240, ABCB1,
AT4G31350, AT3G20975, AT5G66070, AT1G72820, AT4G01170, TRZ1, AT3G21080, AT3G02010, PBS1, AT5G58800, NARA5, AT4G39970, AT2G40480, AT2G24080, AGL16, AT5G44910, MYB15, XTH18, AT3G60260, AT4G03965, AT5G22315, TPP2, AT5G01610, AT5G66670, AT1G36130,
NRPD7, MYBR1, AT1G15540, NHL25, EDA40, BAP1, AT5G22450, AT2G44870, AT3G43570, AT2G41945, RAD9, AT3G29644, AT1G11030, AT5G01380, TIL, AT2G15610, CLPB2, AT3G50540, AT5G54870, AT5G16550, AT1G33900, AT4G19620, PMD1, EXO, AT5G59385,
AT1G44770, AT3G44740, 5-FCL, ADAP, MSL6, ATML1, CYP702A7P, AT1G05140, PMSR4, AT5G67150, PP2-A4, AT1G48090, WNK5, APG12B, STY2, MRD1, AT3G44400, AT3G17080, AT3G49050, CYP96A5, BIL4, PP2-A5, AT5G26620, AT4G25680, VPS54,
BXL1, LBD5, PUM14, CYP71B38, AT3G27220, AT2G05000, AT2G11610, CLE6, AT3G50860, AT3G15810, BUG22, AT1G63660, MEE4, IAR4, KCS5, TADA, LCR84, MBD3, RLP19, AT5G33259, AT3G60480, AGB1, AT5G28285, SPPL3, AT1G45140,
GSTU10, MES8, AT1G03010, AT3G16750, FUS3, AT4G24830, DMS3, AT5G48420, IDL3, PFA-DSP1, AT4G12750, AT3G07690, MAML-4, FAD7, AT2G31800, MYB19, AT3G49200, AT3G27997, ATFP8, SOX, PTL, AT4G35160, ATPXG2, AT3G11740, FLOT1,
AT1G22190, AT2G20453, AT4G18950, AT5G47170, AT5G59790, SRC2, CYP94B2, RKD1, AT4G17765, VPS45, AT2G47120, AT3G58720, AT1G44707, NANA, WRKY24, AT5G05598, AT4G03420, AT5G41800, AT3G51350, AT4G10680, AT1G05894, AT5G45020, AT5G67340, RALFL34, AT5G65130,
RH1, AT1G52710, AT5G07310, HYP1, ABCG29, AT5G35810, NIH, AT3G14740, AT5G27650, AT2G07981, ECHIA, AT2G23700, AtCaN2, YLS7, AT4G01460, CLC-D, AT3G19250, AT5G59690, AT2G06950, PTI1-4, AT1G61475, AT5G35207, SHP1, NIC1, AT5G24735,
AT3G04270, AT1G18382, AT1G35430, AT4G32105, IPT7, AT1G69480, XRN3, I-2, AT3G49765, HIPP20, AT3G56160, AT3G17110, AT3G56750, AMSH1, AT4G17610, AGL67, AT1G27410, TOPP9, BGLU1, ABCB15, AT5G12850, AT5G37795, AT1G12930, IGMT1, AT5G57790,
AT5G35738, GSA2, SAPX, AT5G42050, AT1G71015, AT5G53260, AT2G04400, AT1G11360, NUDX15, AT5G27890, AT5G41330, NDR1, AT3G48208, AT1G56660, AT5G36925, AT1G11210, DSS1(I), AT3G44100, SP1L5, SEC15B, PRXR1, AT5G26330, FP3, PKP-BETA1, AT1G15490,
AT5G21110, AT2G14760, CIPK22, SHM2, scpl30, WRKY51, MIR827, AT5G19175, AT5G47570, AT5G22820, AT5G25270, ACS11, AT2G02440, AT2G24620, AT1G26130, ABI5, AT1G27750, AT1G16750, AT3G54100, AT1G31550, CHL, AT5G65320, AT1G35830, AT1G79529, GMD1,
AT5G45060, CYP79B3, ATPMEPCRD, CYP84A4, ROC7, AGL44, AT5G47740, MLO8, AT4G01920, AT2G39160, AT3G27200, ERF7, IWS1, NCED3, ERCC1, AT3G07640, TUB1, AT5G41140, AT2G25520, AT1G20740, AT2G05025, AT3G07300, ATG8H, ELF4-L2, AT1G66480,
AT5G39370, AT1G80450, AT4G02340, AT1G33370, AT3G61290, AT2G23321, AT5G44990, AT1G19260, AT3G51250, CLE14, MEF7, AT5G28143, AT1G67570, AT3G50610, AT4G39320, SNRK2.3, AT2G34200, CYP705A4, AT2G25010, AT5G19920, AT3G58510, AT1G63470, AT5G65480, AT1G27040, ADSS,
AT5G25100, AT2G34330, FRD3, AT4G29270, Toc90, HRS1, NAC014, AT3G01130, HDA18, NET3A, AT4G18425, AT2G25420, AT5G14230, MIND, AT1G52590, AT5G19015, AT3G04310, WRKY8, UMAMIT46, BAM2, AT3G22510, AT3G10720, AT3G22520, AT4G32240, G6PD2,
AT4G37022, AT5G20060, ACA9, AOS, AT3G04854, WCRKC1, NCBP, SLAH2, LBD31, CLE20, ICK3, AT3G04330, CYP71B6, AT5G44360, ERD7, RPS5A, ITPK1, NPY5, AT5G66580, AT2G43150, AT2G32110, 5PTase12, RABC2b, AT3G46616, GID1A,
HEMC, AT2G28920, MVP1, AT1G07310, GLDH, AT1G49450, AT3G53235, AT2G42390, AT2G47410, PRS3, AT3G02270, AT3G58800, AT1G29290, AT5G07140, AT3G43955, AT1G41840, AT1G44820, AT5G64670, AT2G14810, DJ1F, AT3G51057, AT5G43910, PD1, RRTF1, AT5G48900,
AT5G40348, MIR869, AT1G03070, AT5G22390, AT3G13280, AT4G09360, AT5G11242, GRP14, AT3G08030, AT3G20260, AT2G47680, AT5G22610, AT1G47950, AT5G36200, AT1G80610, AT3G13070, RBP31, AT1G03660, CIP4.1, AT2G01790, AT4G04990, IBH1, EIR1, AT2G32450, EDA21,
VAMP711, AT5G08220, AT4G23080, AT3G58280, AT1G68920, LAC3, AT5G28300, MIR166g, AT2G34224, PHOS34, GH3.9, ATCHR12, FPA, AT1G05350, AT4G05040, WHY1, GRF6, AT1G04171, CRK31, AT1G70250, AT5G08780, AT5G01760, AT2G32291, NIA2, AT3G12950,
AT5G10700, ERF5, AT1G54420, AT1G32120, HSP23.6-MITO, AT1G53200, NADP-ME4, AT4G16580, AT4G19570, AT1G45832, ABA1, AT2G28540, MYB104, ASG5, APPB1, AT1G56400, AT3G28923, AT5G18910, AT4G15075, RIN3, AT5G49015, BIP1, AT5G63500, AT1G49790, AUG2,
SIP2;1, AT2G31820, AT5G64572, WAG2, AT3G04717, ARAD2, DRT101, LigB, REF6, AT3G14410, AT3G42180, AT5G22550, LHCA2, SMO1-2, AT3G10439, AT1G33930, AT4G04190, AT4G37895, EXO70H5, AT1G07440, AT3G51370, PEN1, ROPGEF6, AT1G03210, AT1G59865,
AT3G32029, AT2G28280, AT1G09490, AT4G12830, AT2G28080, AT3G09750, NAC1, AT3G23960, MAKR3, AT4G30990, AT4G06560, AT3G03845, AT1G66090, AT5G42960, SMT2, ABCA6, ZAP1, SGR9, RHF1A, AT3G44190, AT3G24840, AT3G13898, AT4G01610, AT3G58600, AT3G01060,
NTMC2T5.1, AT3G32397, EMB1444, FTSH6, NAT12, UPI, AT5G58375, GA20OX2, AT2G41470, BAG1, ATGP4, AT2G16535, AT1G76120, NDB3, AT5G48760, ATG18B, AT4G24970, AT3G49300, AT2G43450, AT3G16432, AT3G11405, PUCHI, SPHK1, LYK4, APG7,
SYP43, GTG1, AT5G49000, AT1G26200, AT3G16610, AT1G54750, AT5G47020, AT1G02040, SMU1, AAC1, AT3G46270, AT1G23390, MYB43, AT3G42935, ALIS1, AT1G65486, AT1G53080, AT5G27247, AT5G51570, AT1G80320, AT4G23760, PUX2, FAR1, ALG12, AT1G75510,
AT3G05270, EXPA17, AT3G26130, AT4G17440, AT1G27990, AT2G27650, AT1G07280, AT1G70380, AT3G01345, ELF4-L1, AT3G55410, AT5G01200, AT1G65690, AT5G02230, AT5G43550, AT1G21000, CUC2, EHD1, AT2G29360, AT2G17043, AT2G42310, EBS5, CLF, AT2G14160, PRXCB,
AT4G00810, PLP8, AT3G15710, CYCD1;1, AT2G28570, FLA5, SNM1, AT3G59610, NAC017, B160, TOM40, scpl50, AT4G07330, AT3G25597, AT5G41612, AT5G42690, AT1G67420, AT5G38975, AT1G30945, THY-2, AT4G11385, AT3G21540, WRKY41, AT2G25760, AT2G07811,
AT3G43980, AT1G32700, HAP6, GATA9, ABCC13, MED10A, AGL103, AT3G33118, GLR2, AT1G36070, SULTR2;1, FAF3, MYB23, AT1G53366, AT4G01670, AT4G22280, AT4G30640, AT2G02680, RANGAP2, WRKY50, AT3G12040, HRD, EC1.4, BGAL16, AT1G65845,
AGL95, AAS, AT3G50090, AT4G22592, AT5G39471, AT1G52070, MEE16, AT3G47910, DL1, AT5G14260, AT3G52120, ILA, G3Pp1, AT4G13968, PHR1, PHT3;3, CHX20, AT1G48120, AT2G30190, AT4G10950, AT3G43652, AT1G20875, AT5G53990, TPK4, sks5,
PETC, MIR845a, AT3G17365, AT3G49820, UPS1, AT1G27850, AT4G19095, AT3G52060, AT3G18535, AT4G09700, AT2G27160, AT1G60783, RHB1A, AT1G35710, AT1G62045, AT3G21130, AT5G47150, AT1G18230, AT5G07650, AT4G07800, AT2G19730, AT5G44590, AVA-P2, AT3G07900, AT2G35680,
AT2G40270, AT5G06370, AT3G48200, AT1G50220, AT5G40382, PAKRP1, AT5G14030, AT1G09170, AT2G14570, AT2G42640, HDA6, NUDT5, AT1G44000, AT1G45211, AT5G50840, AT2G11140, AT5G41992, LCR48, AT4G36945, AT2G18150, AtSec20, AT5G46580, MYB76, LURP1, ARP9,
EP1, STN7, AT3G47800, KAN2, PUB38, AT2G14830, AT1G03440, CXE5, AT3G15120, WRKY48, EMB2421, POK, ASP2, TCP3, EXPA14, AT5G11340, AT2G13690, AT1G08210, AT3G33103, AT1G64890, AT3G45710, IAA7, AT3G17270, AT3G05345, AT2G30000,
AT4G32640, PYL3, AT5G08305, MEE13, AT1G75710, AT1G16430, RING1B, BUBR1, BLH4, AT5G24690, AT3G22690, AT2G39430, AT1G21320, FRO2, EIF3E, AT3G09585, AT5G17580, AT5G47710, AT1G56060, GH3.1, AT5G59360, AT4G10430, AT5G53150, RS41, TRANS11,
AT3G07440, AT1G26800, AT1G22720, DMP7, AT5G21070, EDA3, ENODL3, AT1G64185, RECA1, AT1G60890, ACBP4, AT1G18265, RPP4, AT2G40095, AT2G29240, AT2G06090, TRO, AT4G20450, GSTF6, AT5G28052, AT2G30480, AT5G39570, AT2G25305, AT1G30320, BGAL17,
AT5G10560, AT3G27400, RPB5D, AT5G21050, UBC12, CSTF64, AT1G17495, AT4G20006, AAC2, AT5G31702, MIR864, RUS6, AT3G12320, IDD14, AT4G39050, AT2G43090, AT3G59660, AT1G33612, MIR397a, HAC5, IAA2, COX6B, ADL6, AT5G43260, ATCSLC08,
GLOX1, AT1G04230, AT3G42386, AT3G02610, AT1G28240, AT2G39920, G-TMT, AT5G53420, KAC1, AT1G33835, AT2G37950, AT1G02030, AT4G20480, XDH2, NDB2, IOS1, AT1G06170, SURF1, AT1G70110, SRF2, EIF3B-2, AT5G54930, PES2, AT4G36370, ABIL3,
SKIP2, CLPR1, UPL6, MYBL2, ELF7, AT1G72200, AT4G02120, BCB, DRM3, AT1G05030, emb1513, AT2G27229, Cand6, AT3G23530, AT1G22403, GA2OX4, HAC2, hemb2, AT5G45280, AT1G21327, AT4G16400, AT3G57940, AT3G55430, NAC094, AT4G07940,
MAKR1, AT1G18773, RIN4, AT3G22845, sks16, CRK24, MAKR2, AQI, AT3G17450, AT1G61490, AT5G67290, AT3G58890, IDL4, AT5G22400, AT5G49470, AT4G37880, PAP24, AT4G17080, UGT85A1, MBD7, AT1G16225, AT2G28755, CYCD6;1, AT1G14780, HCF244,
AT2G05550, AT1G04501, AT2G26380, AT1G55535, LUG, CLE7, AT2G29995, AT5G56960, FUS12, AT1G29870, TPK1, AT3G26610, AT2G41130, AT4G26483, ZF14, PMS1, sks7, MYB101, HB-1, AT2G26130, AT2G19220, AT3G12830, AT4G21650, ENODL20, EB1B,
ATG8G, HAT1, AT3G58390, MRN1, AT5G13470, RLP30, AT5G07675, ARI7, AT5G62660, AT4G31615, CSLB01, FER, AT1G47810, AT3G47100, AT5G66840, GATA6, TPP, AT5G39581, AT5G38600, RGP1, AT2G30090, AT1G74770, AT1G48080, AT1G76570, AT5G35740,
TOC64-V, AT4G15240, AT1G74820, RLP2, AT4G26350, AT5G28515, AT5G64780, PGM, AT5G22540, AT4G17520, OPT7, AT1G21680, MES5, ABCG21, AT2G24510, AT3G20220, LEA, AT5G57210, RGS1, MEE14, CIPK16, BNQ2, CWINV2, AT3G09760, DTX35,
AT1G56145, AT5G56480, AIG1, CKB3, AT1G09820, AT4G16235, AT2G05260, KIN11, AT1G78400, AT2G04300, PUM18, AT4G38050, AT1G51200, AT2G38152, GH3.17, AT1G07380, CYP714A2, PGSIP8, AT3G11310, AT4G04670, DSPTP1, AT4G34750, EMS1, AT5G55040, AT5G24680,
LCBK2, NF-YA2, FMO GS-OX4, NDPK2, AT4G31010, AT5G22780, AT3G09930, AT1G14240, GUS1, AT1G71170, AT3G04320, POD1, KTF1, AT5G13720, UNE17, AT1G68680, AT1G76110, AT5G56590, AT5G54220, AT5G57610, AT3G46400, CRL1, AT1G05950, hemf2, AT5G42430,
AT3G22750, AT5G60390, AT1G69990, AT4G25670, AT3G53810, AT4G20510, PUB12, AT5G37442, AT1G72131, AT5G03370, AT1G71360, AT3G53840, AT1G51320, PMEPCRA, AT1G48405, AT5G35339, PSAD-1, WRKY57, AT4G07950, MYB122, AT1G09360, AT4G20470, AT3G05320, AT3G23955, AT4G19220,
AT1G61400, AT5G35860, CYP71B34, AT4G22370, COP13, CYP79B2, AT5G43770, NUDX13, RUG1, AT1G29660, PPC2, AT4G32915, AT3G11420, AT3G27965, MAMI, AT3G45256, AT4G13130, AT5G36090, SCR, AT4G06551, AT2G38900, AT5G26050, AT4G00580, ABCG32, SUP,
AT3G43220, CRF1, AT1G63820, AT4G26660, CYP76C4, AT3G05730, HMGB1, AT4G11160, AT5G64880, AT3G44717, AT4G14226, AT5G28050, AT1G68875, CYP81K2, PPR2, CPK21, AT2G12945, AT5G39960, RIN13, ATSAC1, AT1G76820, AT5G34686, PEX11E, GLR3.3, ADK1,
AT1G73760, AT5G28000, AT2G38680, AT4G33690, WAVH2, AT2G34810, MIM, AT4G31230, AT3G59200, MIR862, ASG3, AT2G03100, AT2G22795, AT4G30400, CDKB2;2, AT4G22770, AT3G05550, AT5G11730, AT3G19550, AT1G05210, AT5G28897, AT2G12920, AT3G43715, AT4G27560, AT1G48330,
AT5G61445, AT1G06620, AT4G12010, PTAC9, AT5G66910, ABCI11, RD21A, AT1G31080, BBX21, LCR60, AT5G48500, GAD, Tic62, PAB2, MAN2, AT1G62421, AT1G02080, LAC2, PUM11, HB-7, AT2G40920, AT2G22510, AT1G21370, AT4G15260, AT1G19710,
AT3G58920, PGDH, AT1G53633, CRR7, AT2G25720, AT1G65200, CAMS1, AT1G56210, PTR1, AT3G58930, FRB1, MGP3, AT4G16500, USPL1, AT5G59250, APC7, AT4G02190, AT3G13594, HAT14, ABCB17, AT1G52700, CHR17, AT1G61460, AT1G63810, AT1G42470,
A/N-InvF, SRD2, ZIP2, VSR4, AT3G14280, AT1G26550, AT1G69840, AT2G37510, AT1G05650, AT2G29920, AT5G15560, CRK25, AT3G28695, AT1G50732, AT1G48070, AT1G30700, UMAMIT16-psi, CLE11, MIR169h, AT4G03945, TRM17, PP2-B6, SSI2, AT3G22920, KOM,
AT1G48580, AT1G36640, AT2G29628, AT3G28705, GRIK2, AT3G60920, AT1G32890, AT3G11745, AT4G32970, IQD25, PCK2, AT5G24430, TUA4, ACD5, NUDX19, AT1G33340, AT3G49980, AT2G01050, AT1G69100, FRA8, FKD1, PRR7, AT2G44220, AT1G76520, AT3G47295,
RABH1d, AT5G40720, PPI1, AT4G35270, AT3G26950, TOPII, SIRANBP, RGLG4, AT5G18590, AT5G38396, TAF8, AT3G52105, YUC2, DRB3, AT1G18160, AT1G10050, AT1G62880, AT5G60800, YLS2, AT2G34580, MIR169e, AT2G39795, MEE15, AT3G17550, AT3G25630,
AT4G23515, MKK7, ABCE2, GRH1, DRP3B, AT5G01150, AT1G58590, EIF4B2, ERD5, PHT3;2, AT3G30280, RPL21C, SULTR1;1, PHF1, AT1G36630, AT2G35090, AT4G27840, AT5G18370, AT5G44568, PAB7, UBC6, AT1G65090, WOX7, AT1G50100, AT1G66210,
AT2G20940, AT3G62120, AT5G01120, MYB16, GATA20, AT1G24420, AT1G62320, AT1G59880, NCED6, GFA2, EML4, PUP15, AT5G17740, AT3G62455, AT4G28900, AT1G30760, AT3G21351, AT5G11410, P4H5, AT5G05200, RAB1A, AT3G20990, AT1G75717, AT1G52930, AT5G38570,
AT3G50580, RLP38, SPI, AT3G55640, AT5G06520, DUR, RIC1, AT3G50835, AT4G29750, AT2G25130, AT5G65445, AT4G30660, AT3G19240, AT3G55700, AT5G49138, AT5G27705, AT1G28990, HAT3, AT1G64140, AT1G10530, CHIA, TFL1, AT5G32596, AT1G73650, RABA1b,
AT1G26610, AT3G04050, HIT3, AT3G01360, GCT, AT3G48510, AT5G38990, AT3G17710, HXK2, AT1G21280, AT1G52110, AT2G04500, AT3G29265, AT4G23730, AT2G13080, AT2G23093, LAS, AT5G17680, AT5G19930, AT1G01453, AT1G34300, YSL8, AT5G05400, DCL1, AT4G37190,
CSN5B, RLP16, AT3G62280, AT1G53040, BTR1L, UGT71B1, RRS1, AT1G53635, COPT6, AT3G52302, YSL3, AT3G45080, AT1G33420, AT5G21105, GP ALPHA 1, AT5G61940, AT1G16500, AT1G13550, TRN2, AT4G24805, CYP705A15, MHX, AT4G20860, AT1G64560, AT4G36090,
AT3G04550, LBD25, AT3G18773, ARF10, ESP, AT3G54680, NGA3, DWA3, AT1G21420, AT5G39900, AT1G67910, AT1G26330, AT4G09780, AT2G36410, AT5G29635, PUB18, AT1G43781, SOG1, AGL20, DOT5, MYB116, EDA34, AT1G52100, AT5G65440, P5CS1,
AT1G76185, AT4G06750, SIGA, AT3G07340, UGT73B4, AT3G60690, FY, AT5G61550, AT2G33930, AT3G57700, AT1G09400, PHS2, AT5G37130, AT1G14580, AT3G30650, AT5G57370, AT4G09565, AT1G36650, AT3G26147, AT1G61750, AT1G43860, IDD12, MED8, TIR1, AT4G36520,
AT5G14890, SSL1, AT2G24350, AT5G08300, AT1G32690, AT5G46960, CIPK8, AT1G53770, ABCC2, SAL1, AT2G39950, AT2G25460, CPK31, AT4G19930, AT3G03280, JAC1, AT3G42890, AT3G09080, KIPK, EXPA4, CW9, CPI1, AT3G17850, AT1G62840, AT2G15670,
AT4G22190, AT3G44240, SAB, PME1, AT3G01326, AT4G18900, AT3G29340, AT2G19160, AT1G54035, LCR25, MCM8, SAP10, AT5G58520, AT5G53270, SAC3C, AT4G09090, VAB2, AT4G20820, AT2G22880, RID3, AT5G38750, AT2G19930, TGA1, TBL32, DOF4.5,
RPT5B, AT3G51710, AT2G30380, PHV, scpl29, RL2, IREG3, AT5G01320, AT2G31945, AHL18, AT3G13432, CcdA, HAT9, AT4G28706, AT3G27090, AT3G02430, MUR1, ABCB9, AT5G37980, AT5G40470, CRTISO, AT3G09380, AT3G22072, AT3G49350, AT4G11670,
CBL6, AMT1;2, AT2G15780, AT5G28210, COI1, AT4G10320, AT5G36002, SEC, PAP1, AT5G24230, FLA13, AT1G53625, BCS1, ECT6, AT4G26488, AT4G13860, LYM1, AT1G55650, AT3G25130, BET9, AT4G10720, MAP65-2, AT3G21770, DEG12, AT1G34044,
AT1G03610, ARAD1, AT2G37730, AT1G62290, CLT1, AT1G74800, AT4G26910, AT3G14517, AT1G19310, AT3G25610, MEE40, ERD4, AT1G74640, G1, AT5G46295, VPS46.2, AT5G02890, MPK3, PMD2, WRKY75, AT3G01300, REV, TGA4, SUS4, AT2G33845,
AT1G02540, GGPS4, EER4, CYSC1, AT4G37560, CLE2, AT3G45851
